# Positive Regulation of T Cell Mediated Immune Response to Tumor Cell (GO:0002842)

Organism: Homo sapiens
Source: Enrichr library GO Biological Process 2026
Set type: genes annotated to a Gene Ontology biological process
Resource: http://www.geneontology.org/

Genes (9):
MR1, SLC22A13, HSPD1, FBXO38, HLA-DRB1, YWHAG, HLA-DRB3, KLHL22, PRKAA1
